Disease: sideroblastic anemia with B-cell immunodeficiency, periodic fevers, and developmental delay
Species: Drosophila melanogaster
Database: Alliance of Genome Resources disease annotations
Description: A sideroblastic anemia characterized by onset of severe sideroblastic anemia in the neonatal period or infancy, has material basis in autosomal recessive inheritance of homozygous or compound heterozygous mutation in the TRNT1 gene on chromosome 3p26.
Identifier: DOID:0080209
Synonyms: SIFD
Parent terms: is a autosomal recessive disease; is a primary immunodeficiency disease; is a sideroblastic anemia; is a Fever; is a Developmental Disabilities
Evidence codes: IEA electronic annotation

Associated genes (1):
- CG2100 (uncharacterized protein): implicated via orthology, IEA based on CCA1 (Sce), TRNT1 (Hsa), trnt1 (Dre)
